Organism: Homo sapiens
Source: miEAA, miRTarBase mature

microRNAs (6):
hsa-miR-1224-5p, hsa-miR-302a-5p, hsa-miR-3915, hsa-miR-3928-3p, hsa-miR-4689, hsa-miR-6858-5p

microRNA set: TCEANC
